Organism: Homo sapiens
Source: DisGeNET, all sources
Class: Disease or Syndrome

Score below 0.1, mostly text-mined (37):
MECP2, RECQL4, ENOSF1, IGHG3, ATAD1, IL10, G6PD, MSMB, MST1, TMPRSS13, LMLN, ANGPT2, VPS51, CD36, CLU, CR1, EMP1, FCGR2A, FCGR3B, GSTP1, HLA-DRB1, ICAM1, IFNG, IL18, MBL2,
MBP, NOS2, ADAM17, TNF, TPI1, ABCB6, PROCR, MBL3P, SENP7, HAVCR2, RBM45, TRAP

Disease: Clinical malaria
UMLS: C4543807
